# RNA-directed RNA polymerase

Organism: Homo sapiens
Source: Human Protein Atlas

Genes (1):
- POLR2B (RNA polymerase II subunit B)
